Relations of Homo sapiens GDF6 in curated interaction databases, through Pathway Commons

GDF6 interacts with BMPR1A (BioGRID/HPRD) [PMID 9525338]; BMPR1B (BioGRID/HPRD) [PMID 9525338]; BMPR2 (BioGRID/HPRD) [PMID 9525338]; CTBP2 (BioGRID) [PMID 30585266]; SMAD1 (HPRD) [PMID 15246821]; SMAD5 (HPRD) [PMID 15246821].